triglyceride biosynthetic process (GO:0019432)
Danio rerio, FishEnrichr library GO Biological Process 2018

Set type: genes annotated to a Gene Ontology biological process

Genes (12):
- agpat9l (1-acylglycerol-3-phosphate O-acyltransferase 9, like)
- dgat1a (diacylglycerol O-acyltransferase 1a)
- dgat1b (diacylglycerol O-acyltransferase 1b)
- gnpat (glyceronephosphate O-acyltransferase)
- gpam (glycerol-3-phosphate acyltransferase, mitochondrial)
- gpat2 (glycerol-3-phosphate acyltransferase 2, mitochondrial)
- gpat3 (glycerol-3-phosphate acyltransferase 3)
- lpin1a (lipin 1a)
- pck1 (phosphoenolpyruvate carboxykinase 1 (soluble))
- pck2 (phosphoenolpyruvate carboxykinase 2 (mitochondrial))
- si:ch73-21k16
- zgc:123305 (zgc:123305)
